Organism: Rattus norvegicus
Source: Gene Ontology annotations
Aspect: molecular function
Evidence codes: IBA biological aspect of ancestor; IEA electronic annotation

Genes annotated directly (2):
- Cad (carbamoyl-phosphate synthetase 2, aspartate transcarbamylase, and dihydroorotase): enables, IEA
- Amdhd1 (amidohydrolase domain containing 1): enables, IEA

Genes annotated directly: enables, IBA (5):
Crmp1, Dpysl2, Dpysl3, Dpysl4, Dpysl5

Further genes annotated to more specific terms (7):
- Dclre1a (DNA cross-link repair 1A)
- Dclre1b (DNA cross-link repair 1B)
- Dpep1 (dipeptidase 1)
- Dpys (dihydropyrimidinase)
- Mblac2 (metallo-beta-lactamase domain containing 2)
- Oplah (5-oxoprolinase (ATP-hydrolysing))
- Urah (urate (5-hydroxyiso-) hydrolase)

GO term: hydrolase activity, acting on carbon-nitrogen (but not peptide) bonds, in cyclic amides
Catalysis of the hydrolysis of any non-peptide carbon-nitrogen bond in a cyclic amide.
Identifier: GO:0016812
Parent terms: is a hydrolase activity, acting on carbon-nitrogen (but not peptide) bonds
Child terms with annotated genes: dihydroorotase activity (1); dihydropyrimidinase activity (1); beta-lactamase activity (4); 5-oxoprolinase (ATP-hydrolyzing) activity (1); hydroxyisourate hydrolase activity (1); imidazolonepropionase activity (1)
